Organism: Homo sapiens
Source: Harmonizome dataset Pathway Commons Protein-Protein Interactions
Set type: interacting protein
Association: protein-protein associations from low-throughput or high-throughput protein-protein interaction data
Measurement: association by data aggregation

Genes (18):
ACTG1, APEX1, GOLGA2, H1-1, H2BC21, HDC, HMGB2, HNRNPK, HSP90AA1, HSPA1B, HSPA4, LMNA, LMNB1, NDUFS3, NUCLEOLIN, SET, XRCC5, XRCC6

Gene list: GZMA
granzyme A (granzyme 1, cytotoxic T-lymphocyte-associated serine esterase 3). Cytolytic T lymphocytes (CTL) and natural killer (NK) cells share the remarkable ability to recognize, bind, and lyse specific target cells. They are thought to protect their host by lysing cells bearing on their surface 'nonself' antigens, usually peptides or proteins resulting from infection by intracellular pathogens. The protein described here is a T cell- and natural killer cell-specific serine protease that may function as a common component necessary for lysis of target cells by cytotoxic T lymphocytes and natural killer cells. [provided by RefSeq, Jul 2008] (NCBI Entrez Gene Database, 3001)
Link: http://www.ncbi.nlm.nih.gov/gene/3001
